Organism: Homo sapiens
Source: CellMarker 2.0
Tissue: Embryo
Condition: normal

Marker genes (1):
- HESX1 (HESX homeobox 1): experiment (PMID 31830756)

Cell type: Visceral endodermal cell, Embryo
Papers: A developmental landscape of 3D-cultured human pre-gastrulation embryos. Nature 2019 (PMID 31830756)
